Organism: Homo sapiens
Source: Enrichr library GO Biological Process 2026
Set type: genes annotated to a Gene Ontology biological process
Resource: http://www.geneontology.org/

Genes (9):
RAB7B, PITHD1, THPO, TESC, FAXDC2, MTURN, ZNF16, SCIN, HMGB2

Gene list: Positive Regulation of Megakaryocyte Differentiation (GO:0045654)
